Organism: Schizosaccharomyces pombe
Source: Gene Ontology annotations
Aspect: molecular function
Evidence codes: EXP inferred from experiment; IEA electronic annotation; IMP mutant phenotype; ISS sequence or structural similarity

Genes annotated directly (2):
- rmt1 (protein arginine N-methyltransferase Rmt1): enables, IMP (has input pab2) PMID:17213188; IEA; ISS
- rmt3 (ribosomal protein arginine N-methyltransferase Rmt3): enables, EXP (has input rps2) PMID:15175657; IEA; ISS

GO term: protein-arginine omega-N asymmetric methyltransferase activity
Catalysis of the addition of a second methyl group to methylated peptidyl-arginine. Methylation is on the same terminal nitrogen (omega nitrogen) residue that was previously methylated, resulting in asymmetrical peptidyl-N(omega),N(omega)-dimethylated arginine residues.
Identifier: GO:0035242
Synonyms: protein arginine omega-N asymmetric methylase activity; protein arginine omega-N asymmetric methyltransferase activity
Parent terms: is a protein-arginine N-methyltransferase activity
